Organism: Homo sapiens
Source: Harmonizome dataset TISSUES Text-mining Tissue Protein Expression Evidence Scores
Set type: tissue
Association: protein-tissue associations from automated text-mining of biomedical literature
Measurement: association by text-mining

Genes (58):
A4GNT, TFF2, KRT2, TMPRSS15, STXBP3, MAD2L2, TFF1, RPH3A, PLCB2, MUC5B, AQP5, MUC6, GAST, TGOLN2, ALDH3A1, ADH1A, STX4, A4GALT, ASPN, SST, AQP8, GNAT3, RAB3D, AKT3, ADH1B,
FOXO4, GCG, MEN1, ALDH1A1, FOXO3, SPINK1, MUC2, PGC, SNAP23, ALDH2, RAP2B, RAB1B, SAR1A, GLP1R, ARF3, LYZ, CHGA, MMUT, AKT2, AQP3, TNS1, LGALS7, SLC1A3, AQP1, SLC4A2,
TUBA1A, SLC1A2, TPH1, FTL, FTH1, CDX2, PTGS1, CST3

Gene list: duodenal gland
Any of the compound racemose glands in the submucous layer of the duodenum that secrete alkaline mucus and a potent proteolytic enzyme. (BRENDA Tissue and Enzyme Source Ontology, BTO_0002376)
